# myocardium

Organism: Danio rerio
Source: ZFIN single-gene phenotypes, by affected structure or process
Aspect: zebrafish anatomy

Genes whose perturbation gives this phenotype (50):
- pard6gb (par-6 family cell polarity regulator gamma b): (malformed) pard6gb<s441/s441> ZDB-PUB-081001-10
- vclb (vinculin b): (cell population proliferation increased occurrence) vclb<gd4Gt/gd4Gt> ZDB-PUB-160901-2
- zfpm1 (zinc finger protein, FOG family member 1): (trabecular layer complexity) zfpm1<nju204/nju204> ZDB-PUB-190107-1
- kctd10 (potassium channel tetramerization domain containing 10): (decreased size) kctd10<zf558/zf558>; f1Tg; pku6Tg ZDB-PUB-140318-20; (decreased size) f1Tg; pku6Tg + MO1-kctd10 ZDB-PUB-140318-20
- cfdp1 (chromatin remodeling protein CFDP1): (decreased thickness) cfdp1<aa106/+> ZDB-PUB-230812-44
- robo1 (roundabout, axon guidance receptor, homolog 1 (Drosophila)): (mislocalised) s896Tg; twu26Tg + MO1-robo1 ZDB-PUB-110317-47
- hmgcrb (3-hydroxy-3-methylglutaryl-CoA reductase b): (position) hmgcrb<s617/s617>; twu34Tg ZDB-PUB-070212-31
- slc8a1a (solute carrier family 8 member 1a): (uncoordinated) slc8a1a<m116/m116> (AB) ZDB-PUB-970210-24; (uncoordinated) slc8a1a<m736/m736> (AB) ZDB-PUB-970210-24; (uncoordinated) slc8a1a<m276/m276> (AB) ZDB-PUB-970210-24; 2 more
- washc5 (WASH complex subunit 5): (Z disc blurry) washc5<zf3379/+> ZDB-PUB-200518-12; (myosin filament distributed) washc5<zf3379/zf3379> ZDB-PUB-200518-12; (myosin filament disorganized) washc5<zf3379/zf3379> ZDB-PUB-200518-12; 2 more
- actc1a (actin alpha cardiac muscle 1a): (myofibril structure) actc1a<s434/s434> (AB) ZDB-PUB-120706-15; (myofibril decreased length) actc1a<s434/s434> (AB) ZDB-PUB-120706-15
- nrg1 (neuregulin 1): (nucleus decreased amount) nrg1<nc26/nc26>; f2Tg; s883Tg ZDB-PUB-171222-9; (decreased mass density) nrg1<nc26/nc26>; s883Tg ZDB-PUB-171222-9
- ttn.2 (titin, tandem duplicate 2): (cytosol increased distribution) ttn.2<vcc14/vcc14> ZDB-PUB-181026-11; (cytosol mislocalised) ttn.2<vcc14/vcc14> ZDB-PUB-181026-11; (Z disc disorganized) ttn.2<vcc14/vcc14> ZDB-PUB-181026-11; 1 more
- epg5 (ectopic P-granules 5 autophagy tethering factor): (decreased thickness) epg5<ia31/ia31> ZDB-PUB-190227-20; (condensed) epg5<ia31/ia31> ZDB-PUB-190227-20
- rragca (Ras-related GTP binding Ca): (glycogen granule increased amount) rragca<xu087/xu087> (WIK) ZDB-PUB-210603-33
- myh7l (myosin heavy chain 7-like): (disorganized) myh7l<xu093/+> ZDB-PUB-211224-12
- bag3 (BAG cochaperone 3): (vacuolated) bag3<xu083/xu083> ZDB-PUB-190908-3; (decreased functionality) bag3<xu083/xu083> ZDB-PUB-190908-3
- krit1 (KRIT1 ankyrin repeat containing): (distended) krit1<m775/m775> (AB) ZDB-PUB-970210-24; (decreased distance endocardium) krit1<ty219c/ty219c> ZDB-PUB-970210-25
- ccm2 (CCM2 scaffold protein): (decreased thickness) ccm2<hi296aTg/hi296aTg> ZDB-PUB-210511-17; (distended) ccm2<m201/m201> (AB) ZDB-PUB-970210-24; (decreased thickness) ccm2<hi296aTg> ZDB-PUB-100702-18
- mbnl2 (muscleblind-like splicing regulator 2): (myofibril disorganized) WT + MO1-mbnl2 ZDB-PUB-110214-19
- tbx5a (T-box transcription factor 5a): (disorganized) WT + MO1-tbx5a ZDB-PUB-111025-7; (myofibril disorganized) WT + MO1-tbx5a ZDB-PUB-111025-7
- trpc6a (transient receptor potential cation channel, subfamily C, member 6a): (absent) trpc6a<sa23930/sa23930> (AB) ZDB-PUB-240124-3
- erbb2 (erb-b2 receptor tyrosine kinase 2): (lacks all parts of type trabecular layer) s843Tg; s879Tg + MO1-erbb2 ZDB-PUB-101101-3; (lacks all parts of type trabecular layer) erbb2<st61/st61>; twu26Tg ZDB-PUB-101101-3
- dnm2a (dynamin 2a): (degenerate) WT + MO1-dnm2a ZDB-PUB-130308-7
- itga5 (integrin subunit alpha 5): (mislocalised) itga5<tbfe1/tbfe1> ZDB-PUB-200708-11
- foxc1a (forkhead box C1a): (decreased thickness) foxc1a<nju19/nju19> ZDB-PUB-171123-5
- cemip2 (cell migration inducing hyaluronidase 2): (extracellular matrix disorganized) cemip2<sk38/sk38> ZDB-PUB-160730-5; (split medially) cemip2<sk38/sk38> ZDB-PUB-110914-2; (spatial pattern) cemip2<sk38/sk38> ZDB-PUB-160730-5; 1 more
- fbn3 (fibrillin 3): (attached to endocardium) fbn3<tt239/tt239> ZDB-PUB-970210-25
- dlst (dihydrolipoamide S-succinyltransferase): (mitochondrion disorganized) dlst<t21498/t21498> ZDB-PUB-150224-21; (mitochondrial crista decreased amount) dlst<t21498/t21498> ZDB-PUB-150224-21
- robo4 (roundabout, axon guidance receptor, homolog 4 (Drosophila)): (cell malformed) s896Tg; twu26Tg + MO3-robo4 ZDB-PUB-110317-47
- ppp2r3a (protein phosphatase 2, regulatory subunit B'', alpha): (edematous) AB + MO1-ppp2r3a ZDB-PUB-181128-5; (disorganized) ppp2r3a<zf748/zf748> ZDB-PUB-161116-2; (disorganized) ppp2r3a<zf747/zf747> ZDB-PUB-161116-2; 8 more
- vangl2 (VANGL planar cell polarity protein 2): (actomyosin increased distribution) vangl2<m209/m209>; s974Tg ZDB-PUB-181212-27
- smyd1b (SET and MYND domain containing 1b): (absent) smyd1b<sa15678/sa15678> ZDB-PUB-210508-1; (increased amount) smyd1b<sa15678/sa15678> ZDB-PUB-210508-1; (increased distribution) smyd1b<sa15678/sa15678> ZDB-PUB-210508-1
- nkx2.7 (NK2 transcription factor related 7): (spatial pattern) nkx2.7<vu413/vu413> ZDB-PUB-180124-10; (increased distribution) nkx2.7<vu413/vu413> ZDB-PUB-180124-10; (increased amount) nkx2.7<vu413/vu413> ZDB-PUB-180124-10
- tie1 (tyrosine kinase with immunoglobulin-like and EGF-like domains 1): (cell population proliferation decreased occurrence) tie1<bns208/bns208>; s843Tg ZDB-PUB-201002-150
- sug: (attached to endocardium) sug<te352/te352> ZDB-PUB-970210-25
- mir126a (microRNA 126a): (decreased size) s843Tg + MO4-mir126a ZDB-PUB-120809-4
- heg1 (heart development protein with EGF like domains 1): (distended) heg1<m552/m552> (AB) ZDB-PUB-970210-24
- vegfaa (vascular endothelial growth factor Aa): (mislocalised) s896Tg; twu26Tg + MO3-vegfaa ZDB-PUB-110317-47
- pbx4 (pre-B-cell leukemia transcription factor 4): (malformed) pbx4<b557/b557> (AB) ZDB-PUB-181026-13; (decreased amount) pbx4<b557/b557> (AB) ZDB-PUB-160116-5; (mislocalised medially) pbx4<b557/b557> (AB) ZDB-PUB-181026-13
- nkx2-5 (NK2 homeobox 5): (increased amount) nkx2.5<vu179/vu179> ZDB-PUB-180124-10; (increased distribution) nkx2.5<vu179/vu179> ZDB-PUB-180124-10; (spatial pattern) nkx2.5<vu179/vu179> ZDB-PUB-180124-10; 1 more
- adgrg6 (adhesion G protein-coupled receptor G6): (mitochondrial crista increased branchiness) s883Tg + MO4-adgrg6 ZDB-PUB-131105-10; (mitochondrion elongated) s883Tg + MO4-adgrg6 ZDB-PUB-131105-10
- gjd6 (gap junction protein delta 6): (myofibril disorganized) gjd6<jk65/jk65> (TL) ZDB-PUB-080326-9; (decreased thickness) gjd6<jk65/jk65> (TL) ZDB-PUB-080326-9; (myofibril disorganized) WT + MO1-gjd6 ZDB-PUB-080326-9
- mybpc3 (myosin binding protein C3): (fibrotic) mybpc3<dsme1/+>; zf3671Tg ZDB-PUB-220827-17; (disorganized) mybpc3<dsme1/+>; zf3671Tg ZDB-PUB-220827-17; (fibrotic) mybpc3<dsme1/dsme1>; zf3671Tg ZDB-PUB-220827-17; 1 more
- unc45b (unc-45 myosin chaperone B): (intercalated disc disorganized) unc45b<sb60/sb60> ZDB-PUB-070629-29
- tnni1b (troponin I type 1b (skeletal, slow)): (spatial pattern) tnni1b<zf3081/zf3081> ZDB-PUB-180726-6; (absent) tnni1b<zf3081/zf3081> ZDB-PUB-180726-6; (increased distribution) tnni1b<zf3081/zf3081> ZDB-PUB-180726-6
- fzd7a (frizzled class receptor 7a): (actomyosin increased distribution) fzd7a<e3/e3>; s974Tg ZDB-PUB-181212-27
- ezh2 (enhancer of zeste 2 polycomb repressive complex 2 subunit): (decreased amount) ezh2<hu5670/hu5670> ZDB-PUB-160506-10
- tbxas1 (thromboxane A synthase 1 (platelet)): (bent) AB + MO1-tbxas1 ZDB-PUB-080309-14
- tamm41 (TAM41 mitochondrial translocator assembly and maintenance homolog): (cardiac muscle cell decreased amount) tamm41<rj109/rj109> ZDB-PUB-190303-7; (structure) tamm41<rj109/rj109> ZDB-PUB-190303-7
- taf5 (TAF5 RNA polymerase II, TATA box binding protein (TBP)-associated factor): (cell population proliferation decreased occurrence) taf5<stl325/stl325> ZDB-PUB-231002-109

Further genes annotated to more specific terms (121):
abcc6a, abcc9, actn2b, add3a, ajuba, alpk2, apc, asb2b, birc5a, cacna1c, cald1b, cbfb, cdc73, cdh5, cdk9, cmlc1, cnbpa, cox7a2l, crb2a, csrp3, ctr9, desma, dnajb6b, dpf3, dre-mir-143-1,
dusp6, dvl2, ect2, efnb2a, eng, fbxo32, fermt2, flncb, gata5, gja3, gnptab, gtpbp3, hand2, hdac1, hey2, hspb12, hspd1, ift88, ilk, itga3b, itgb1b, kgp, lamp2, lbx2, ldb3a,
llgl1, lmna, lmo2, maml3, mat2aa, mcu, mef2aa, mef2ca, meis2b, mmd, mstnb, mto1, mtor, myh6, myl7, myo5b, ndrg4, notch1b, npas4l, npnta, nr3c1, nrg2a, obscnb, ogg1, opa1,
orai1b, paf1, pals1a, pdgfra, polg, popdc1, popdc2, prdm16, prickle1a, prrx1b, ptprz1b, rangrf, rbm24a, rbx1, rdh10a, reep5, rnf2, rnf207b, rtf1, runx1, ruvbl2, sap130a, scfd1, sgcd, slc25a20,
slc4a1a, smarca4a, smyd4, snai1b, snx13, spaw, stx4, tbx1, tbx20, tfpi2, tln1, tmem161b, tnnc1a, tnnt2a, tomm70, tpm4a, tre, vcp, wars2, wtip, wwtr1

Identifier: ZFA:0001319
Parent terms: is a anatomical entity; is a cardiac muscle; part of heart
Child terms with annotated genes: atrial myocardium (20); trabecular layer (23); ventricular myocardium (48); cardiac muscle cell (111)
